Organism: Mus musculus
Source: miEAA, miRTarBase mature

microRNAs (3):
- mmu-miR-9-5p
- mmu-miR-425-5p
- mmu-miR-340-5p

microRNA set: Rpgrip1l
